Organism: Rattus norvegicus
Source: miEAA, GO Annotations indirect mature

microRNAs (44):
- rno-miR-1-3p
- rno-miR-101a-3p
- rno-miR-106b-5p
- rno-miR-107-3p
- rno-miR-124-3p
- rno-miR-133a-3p
- rno-miR-133a-5p
- rno-miR-133b-3p
- rno-miR-135a-5p
- rno-miR-141-3p
- rno-miR-146a-5p
- rno-miR-146b-5p
- rno-miR-17-5p
- rno-miR-182
- rno-miR-19b-3p
- rno-miR-200a-3p
- rno-miR-203a-3p
- rno-miR-206-3p
- rno-miR-208b-3p
- rno-miR-21-5p
- rno-miR-214-3p
- rno-miR-26b-5p
- rno-miR-27a-3p
- rno-miR-27a-5p
- rno-miR-27b-3p
- rno-miR-29a-3p
- rno-miR-29b-3p
- rno-miR-29c-3p
- rno-miR-30c-1-3p
- rno-miR-30c-5p
- rno-miR-320-3p
- rno-miR-322-5p
- rno-miR-331-3p
- rno-miR-34a-3p
- rno-miR-34a-5p
- rno-miR-433-3p
- rno-miR-494-3p
- rno-miR-503-5p
- rno-miR-542-3p
- rno-miR-93-5p
- rno-miR-96-5p
- rno-miR-98-5p
- rno-miR-99a-5p
- rno-miR-9a-5p

microRNA set: cell differentiation (GO:0030154)
